otopalatodigital syndrome spectrum disorder
Homo sapiens, Alliance of Genome Resources disease annotations

A bone development disease characterized by typical facial anomalies and a generalized bone dysplasia with osteodysplastic changes with skeletal dysplasia developing as varying combinations and degrees of undertubulation of the long bones, cortical irregularity and campomelia. Most but not all subtypes are associated with mutations in FLNA on chromosome Xq28.

Identifier: DOID:0111782
Synonyms: fronto-otopalatodigital osteodysplasia; OPD spectrum disorder; OPSD; otopalatodigital spectrum disorder; OTOPALATODIGITAL SYNDROME
Parent terms: is a osteochondrodysplasia; is a Congenital Hand Deformities; is a Craniofacial Abnormalities
Child terms with annotated genes: otopalatodigital syndrome type 1 (1); otopalatodigital syndrome type 2 (1); frontometaphyseal dysplasia (2); Melnick-Needles syndrome (1); Frank-Ter Haar syndrome (1)
Evidence codes: IAGP association of genotype and phenotype

Associated genes (1):
- FLNA (filamin A): implicated, IAGP PMID:15654694

Further genes annotated to more specific terms (2):
MAP3K7 SH3PXD2B
